# mannosyl-oligosaccharide 1,2-alpha-mannosidase activity

Organism: Macaca mulatta
Source: Gene Ontology annotations
Aspect: molecular function
Evidence codes: IBA biological aspect of ancestor; IEA electronic annotation

Catalysis of the hydrolysis of the terminal (1->2)-linked alpha-D-mannose residues in an oligo-mannose oligosaccharide.

Genes annotated directly (2):
- EDEM1 (ER degradation enhancing alpha-mannosidase like protein 1): enables, IEA
- EDEM2 (ER degradation enhancing alpha-mannosidase like protein 2): enables, IEA

Genes annotated directly: enables, IEA; IBA (5):
- EDEM3 (ER degradation enhancing alpha-mannosidase like protein 3)
- MAN1A1 (mannosidase alpha class 1A member 1)
- MAN1A2 (mannosidase alpha class 1A member 2)
- MAN1B1 (mannosidase alpha class 1B member 1)
- MAN1C1 (mannosidase alpha class 1C member 1)

Identifier: GO:0004571
Parent terms: is a mannosyl-oligosaccharide mannosidase activity
